Organism: Sus scrofa
Source: Gene Ontology annotations
Aspect: cellular component
Further genes annotated only to more specific terms: 330
Evidence codes: IBA biological aspect of ancestor; IEA electronic annotation; ISS sequence or structural similarity

Genes annotated directly (12):
- SRSF1 (serine and arginine rich splicing factor 1): located in, ISS
- RPL11 (ribosomal protein L11): located in, ISS
- NCL: located in, IEA | part of, IEA
- MYG1 (MYG1 exonuclease): is active in, IEA
- PSME3 (proteasome activator subunit 3): located in, IEA | is active in, IBA
- DHX9 (DExH-box helicase 9): located in, IEA | part of, IEA
- RNH1 (ribonuclease/angiogenin inhibitor 1): located in, IEA | is active in, IBA
- NUP98 (nucleoporin 98 and 96 precursor): located in, IEA | part of, IEA
- PIAS1 (protein inhibitor of activated STAT 1): is active in, IBA; IEA
- CASC3 (CASC3 exon junction complex subunit): is active in, IEA
- CDK5RAP1 (CDK5 regulatory subunit associated protein 1): is active in, IEA
- LOC102165761 (heterogeneous nuclear ribonucleoprotein U): part of, IEA

Genes annotated directly: located in, IEA (1962):
FMR1, BCCIP, PHF12, ZNF830, AKR1B1, SMC6, HMGA2, BRIP1, F1RYG7, IGHMBP2, CAND1, U2AF2, ALKBH2, RARG, CHAF1B, RAD23B, PFDN2, CENPF, CLK2, TWIST2, ERF, HBZ, POU4F3, SOX12, RAG2,
TFE3, REXO4, WAC, NR3C2, PLEKHG1, SS18L1, RAD9A, PTPN23, SV2C, SOX11, PDIK1L, NPLOC4, NAA11, LOC100739490, NR0B2, RBX1, NUDCD1, ARID3A, MSL1, HOXA7, RIF1, MED10, IPO5, NUF2, DAG1,
NABP1, HOXB8, KPNA4, SERPINB10, DERA, ZNF436, GPATCH3, UBE2QL1, CACYBP, TCEAL1, HTATSF1, XPO1, SPATA4, MTREX, LSM11, GON7, A0A8W4FHE4, PM20D2, LACTB2, CLNS1A, ZNF546, HSF1, A0A8W4F6M5, ZPR1, TOP2B,
STAU2, BABAM1, PPARGC1B, GTF2B, IKZF1, SOX10, GTF3C1, PCNP, MBD5, HSPB9, NMRK2, TIAM1, NOL4L, RNF34, CENPT, TRIM24, UPF3A, MSH6, KDM1B, H2AC20, CRKL, EPAS1, STAT5A, SKAP2, SCAF8,
NFIA, MEN1, XAB2, RALYL, NEXMIF, DLX4, SNRNP70, DLST, RPA3, STOX1, PPME1, NSMCE2, STRADA, KIF20B, SERTAD2, NR1I3, IK, MLLT3, ABCA6, BOP1, KHDC4, LIG3, PPP1R9B, KAZN, GTF2F1,
POU2AF3, CIAO2A, UBR5, CCNL1, TAF11, ERCC1, NCAPH, RGS12, ELF1, PHF11, IL33, NRL, NPAS3, RAD54L, SIRT2, CENPA, CHML, ATOH7, ADPRS, HIF1A, CPSF6, XPO6, SERGEF, MNT, HORMAD2,
RBM19, EFCAB13, HIPK3, IRF2BP2, A0A287AVR8, CDK1, NECAB1, SWI5, TSLIG3B, PLCZ1, CCND2, PTOV1, PGBD5, RBM38, TRAF4, SAP18, ZC3H12D, ZUP1, HTR2B, VIRMA, AKT3, ZNF653, IRAK1, SAP30L, TSEN2,
FAM76A, FEZF1, METTL3, FEN1, MMS22L, TP53BP1, KMT2C, LANCL2, SBDS, RAD21, JUN, PHOX2B, MBNL1, TCF21, LMNB1, NUP50, SRSF3, PHF1, SNRNP25, H2AC1, RBL1, NOL4, ZMYM2, UROD, RPRD1A,
USB1, ST7, EHMT2, DHX8, KDM6B, NF1, MFAP1, XRCC3, HUS1, FYTTD1, SNUPN, PSPC1, SMARCAL1, INCENP, MFAP3L, CDKN2AIP, BRCA1, KLF5, RXRA, NAPEPLD, TRMT6, MCM8, NDC80, CDK4, ZNF473,
GABPB1, SIX5, GLIS1, PCGF2, CAMKMT, HMGB2, ABHD14B, HOXC6, KDM1A, PSMA6, TRIM41, KPNB1, FOXN2, CPSF7, NCAPH2, EPOP, BRCC3, TAF9, SYNCRIP, SAPCD2, SGPP1, DUSP18, HOXD3, CUL4B, BANF1,
ENTREP3, PPP2R5D, PHAX, UCHL5, ARID2, LIMD2, HOXC11, PPP1R26, IER2, NUB1, CCNK, KLF15, SMARCD2, NIPBL, CDC34, EXOSC4, EAF1, JMJD6, RNF4, STRADB, CDC7, PPIL4, MED13, LOC100738134, SYCE2,
POGLUT2, LRWD1, NEK2, MED6, RPA1, SETD6, EWSR1, LOC110257696, FOXJ2, SNAI1, FAM32A, LRIF1, TIMELESS, SPTY2D1, FBXO11, GATAD2A, SPMIP6, NCBP2, CDKN1A, FANCD2, INO80C, ATF4, NIBAN2, ZNF354C, PARP9,
UBN1, RBL2, WAPL, POLR2F, TERF2, GATAD1, SNAPC1, ZNF383, FOXA3, MORC3, PCF11, DNMT3A, NMNAT1, MSRB1, PPP1CB, POLR1H, TP73, MASP1, KMT2E, KAT5, VHL, NEUROD4, ONECUT1, HOXC5, DYRK2,
ZNF609, SNRPA1, TADA3, THAP5, ZCCHC8, GTF2A1L, SFR1, RAD50, HCFC1, PRDM2, ALX4, ACTL6A, MYF5, MRE11, SESN1, NKTR, ASXL2, CCDC174, DAXX, SGO1, FOXA2, ADI1, LIG1, PDX1, MBD6,
NELFCD, USP39, BMAL2, PMCH, PHF6, NMRAL1, HIVEP1, CCNG1, TAF1C, SMCR8, RFX1, GPS1, TLK2, TESC, FOXK1, HOXA9, SRP19, TSN, EGR3, TEN1, XPA, SIN3A, MAPKAPK2, DEF6, PIF1,
RARA, CERS3, TAOK2, MAFK, TXNL4A, ITFG2, RBBP5, REPIN1, NUDT18, PPP2CB, PNKP, CDKN2D, JADE3, HNF4A, STAG1, DSN1, FANCC, NSUN5, PYGM, H3C14, UBE2V2, PLAA, XIAP, MCMBP, GRWD1,
TSPYL1, BCL7A, ADAT1, SNW1, NSMCE1, TAF10, ALKBH8, GTF2H3, GTF2E2, MUTYH, GTF3C2, THAP1, BCL7C, TEAD4, ABHD16B, ODAM, SMARCAD1, ADAR, COPS7A, CLASRP, DCAF17, TFAP2C, PTPN14, ATRIP, DLX1,
KLK6, CCNT1, ADARB1, EN2, EYA3, ERG, MED9, DRG1, ZFP28, ZNF892, TRIP12, CHAF1A, PLEKHA7, TP53BP2, SCNM1, CRYAA, NFKBIL1, MCTP2, NFKB1, ZNF16, RRP8, PROX1, SMARCB1, SUB1, DAP3,
ORC4, WASHC4, JPT1, PSMD3, RFX5, ZNF235, PBX2, ZRANB2, PAX2, DUSP2, TRIM28, TULP3, INO80E, ZBTB38, SFPQ, NAF1, INO80B, CD274, TAF3, PIN4, ATM, SAP30, ANKRD61, SH3BP5, RBBP7,
POLA2, POLE2, POLR1F, TJP3, FIRRM, DCLRE1C, L3MBTL1, FEM1C, GSS, USP1, DDN, SSBP2, DPH1, C9orf78, TOPBP1, PBX1, CDCA7L, EDF1, TSPAN5, POLK, NSD2, MAFF, BAZ1B, ZNF367, MYBL1,
ZNF232, SUPT5H, ZBTB35, NUPR1, DDX11, SPC24, HOXB7, HASPIN, TIA1, TMEM94, POLN, FOXC1, ZBTB8B, CWC27, SF3A2, MESP1, ZNF346, ABL1, PES1, POLD1, PTBP1, HOXA11, PSMC3IP, CUEDC2, RARB,
TEX10, PRDM4, DNMT3B, MAGOH, SNRPA, GEMIN7, PAX9, CFLAR, NEK7, JUNB, KIF18B, H2AC25, CDKN2A, MYT1, NFAT5, RSF1, PRRC2A, LIMK2, CAMKK1, OGFOD1, TAF4B, RFWD3, RTF2, BIRC2, COMMD1,
MEAF6, TSHZ3, PABPN1, DCLRE1A, PSMD14, ARID3B, INPP4A, USP15, DACT1, GABPA, BLM, TLE4, ESPL1, HOXB9, APOLD1, RTCB, SRSF5, RACK1, GID8, NOP53, FOSL1, SUMO3, FAM217B, CIZ1, SMARCA1,
IKZF5, RNF38, POLR3D, FAM114A1, SERPINB13, PAK6, TRIP4, TCEAL7, CEP350, RRP36, TNIP2, KEAP1, FAM50A, HEY2, ANXA1, SCRIB, WWOX, SPHK2, ZBTB1, PAPOLG, NVL, SAFB, GCFC2, FAM133B, SMARCC2,
HDAC3, CCAR2, URI1, FANCE, KDM5A, POU3F3, LSM2, ZNF594, PAK2, FZR1, PHYHIP, GSC, SLF2, UBQLN4, TAF8, POLR1E, NAV2, RPL26, TMA16, WDR77, CDK19, WDHD1, ZNF521, EIF4A3, BRMS1L,
DCPS, BAZ2A, ELOA, DNTTIP1, MBIP, TARBP2, UBA1, NOTCH3, PBXIP1, RAG1, CNDP2, CDT1, NABP2, MBD1, TCERG1, USP24, FOXO3, CBX2, BEX4, CXXC5, NFYA, SNIP1, MYO18B, SF3B6, CCNL2,
ACRBP, HDAC10, TAF4, SH3RF3, ITSN1, FBXO5, SP110, KPNA2, PTK6, NTMT1, KCTD10, PHF10, DCUN1D3, ZWINT, TOPORS, CPNE1, RBIS, NEDD4, HOXB13, BTAF1, TRIM26, CETN2, ZNF84, MCC, MCM3AP,
MMS19, POLR2B, IP6K1, CEBPZ, RGS10, BCL11A, VDR, POLQ, FOXO1, ARNT, NOP14, C3H2orf42, BRD2, A0A286ZY63, TFPT, ENY2, ARRB1, PHF5A, PCID2, DAZAP1, RAE1, CDK6, EXOSC9, TXNRD1, POLL,
SYNE2, ZFPM2, DBF4B, DUSP26, NPAT, HOXA10, KDM3B, RGPD4, RBM15, ZNF606, CDC45, ATXN7, ARGLU1, JPH1, ESRRA, DPF2, MEIS1, CDCA2, SUZ12, E2F3, SLX4, SETD5, ARIH2, XPO5, S100A4,
WBP4, JAK2, CDKL2, NFIB, SATB2, CHTF18, LOC102160361, CGAS, RBM27, DPY30, SALL4, SYMPK, GTF2IRD1, BUB1, WDR26, GTF3A, DXO, CASP14, CHD9, ZMAT3, NR1H4, ZNF260, APEX1, TNIK, ARPC2,
FOXM1, SLC2A12, POU5F1, PPIL2, MICAL3, ICE1, PTPN11, H1-10, PRDM5, GLO1, WDR33, FBXO28, FOXF2, PKNOX2, TADA1, KLHDC3, CEBPG, FAM200C, C6H1orf174, POLR2K, ZHX3, PARG, APLF, PSMC4, ZBED6,
HLTF, SAMHD1, RAVER1, PIM1, RNF14, SPAST, LDOC1, RECQL5, KMT2A, BRCA2, RRAGD, DERPC, XRCC5, ZHX1, BRD3, H2AX, STK11, TASL, SF3A1, HOXB6, THOC1, KANSL1, SHFL, DNAJB4, WEE2,
ELP5, NR5A1, SRRT, CASP6, FAM222B, EIF2AK1, NR2C2AP, ZNF641, SOX5, FUBP1, DLD, NEDD8, WDR12, LRRC32, PIMREG, NXF1, LSM10, FEM1A, RNPC3, HOXB1, TENT5C, BARX2, NELFB, RAI14, NOTCH2,
RFC1, SHC3, ZMYM6, BUD13, UBN2, CRTC2, SYVN1, NSRP1, RBMX2, ZNF410, MAB21L2, MSX1, PARP3, USP21, PRPF3, PRDM16, APPBP2, TCF3, LYAR, CTDP1, ILF3, AURKAIP1, ING5, GEMIN6, ERBB2,
NOP58, BCL7B, ABTB3, ETS1, TFAP4, RCC1, CCND3, OAZ3, RBM7, ZNF444, PPRC1, SKIL, CHD5, XRRA1, RBM3, DNAJC7, CCNF, ELF3, IPMK, CBLL1, FAAP24, E2F8, GSTCD, PRKAA2, NACC1,
FGF1, NME7, PAX5, TCF7L2, BUD23, PUS1, TAL1, ATF2, GSDMA, GATA1, KAT2B, ZIC1, U2SURP, NKX3-1, HNRNPL, SMC1A, SIM2, TCF12, PHF23, ZKSCAN4, CSRNP1, NR1I2, CCNDBP1, MORC2, PLEKHA8,
CRABP2, EIPR1, DDX55, AXIN1, THAP7, PUM1, ETS2, DACH1, ESR2, CMTR1, SSRP1, FANCF, HIF3A, WDR55, OTX2, TET1, HIPK2, SMC2, SPECC1, PPP4R2, CDK5R1, LCOR, KLF6, IRF4, IKZF3,
CENPQ, ETAA1, PITX2, FAM131B, KANSL3, HMBOX1, SMAD7, USP45, GPRASP3, XRCC6, RBM15B, RANGRF, SOX30, INTS12, ZNF212, GTF3C6, FBXW7, POR, LRRC42, CENPO, EP400, SMAD9, KIF23, ORC1, HDGFL2,
CREBRF, WDR3, PPP2R5C, RNF20, MORF4L2, CHEK2, LOC102165807, TNFAIP8, SCAI, CIAPIN1, LYSMD1, SCAF4, E2F6, XRN2, HSF2BP, HOXB2, JADE2, CSTF3, PHF7, NEIL3, ZBTB10, MAPKBP1, TXNRD3, GLYR1, MRGBP,
PRMT1, DTL, IQSEC1, ZNF397, METTL22, RFC2, ZNF771, PRPF8, TP63, ZNF45, FCHO1, DDX41, SOX6, RPRD1B, CIRBP, DUSP4, DCAF7, MBNL3, ATF6, PLPPR1, CTDSP1, TENT4A, DIS3, SETX, BAG3,
CEP164, RRAGA, UBE2E1, UBE2Z, EAF2, RAD1, PRDM10, PKP3, EPM2A, MAPKAP1, RUNX3, COPS8, RBM26, MBD3, TERF2IP, A0A287ALJ8, HNRNPA1, ASF1A, SNAI2, BCL11B, NSMF, IP6K2, DEAF1, ZNF217, ORC5,
SPRED1, CHUK, BRMS1, MYPN, CBX4, AKIRIN1, UVSSA, KLHL8, FRK, USP48, PTTG1IP, DDB2, NUFIP1, SUDS3, MPLKIP, GPS2, RTEL1, PNRC2, POLH, ZBTB18, NKX2-5, C7orf25, DCAF6, ZMAT5, TTLL12,
E2F1, STK4, NCAPG2, PHF20, ZNF512B, KCTD13, ETV5, ZNF438, PCGF5, F2Z5K9, LOC110255247, TERT, LOC106506400, KDM5B, HIRIP3, TCEA2, SRSF2, KRT8, SENP1, L3MBTL3, EEF1AKMT2, ANKRD23, AHDC1, ARL2BP, GZF1,
ELP1, PHB1, CENPP, PDS5B, NUAK1, RNF187, SKI, BCL9L, CBX1, STAMBP, RPL27, PPM1H, KIAA1143, IRF2BPL, PPP2R3C, SRSF10, A0A5G2QV38, TRAPPC12, MSC, NFX1, GTF3C4, ELL2, PPARGC1A, NRDE2, TRAIP,
RNF112, POLR3C, H1-0, CCDC137, HAT1, ZNF488, CRTC1, SART1, MED1, RFX3, NUDT16, PHOX2A, PDCL3, MYCN, PRR7, ZEB1, HCFC2, RMP64, LUC7L2, EMD, CTC1, HOXD11, JADE1, DR1, COPS9,
SMARCA4, SMNDC1, RPS6KA3, STK17B, DNMT1, TATDN1, ERCC4, KDM3A, TSNAX, ATXN1, RAB3IP, ZNF366, TRIM33, SOX3, MYSM1, CRY1, NEK1, BRD4, POLR2I, RBBP8, ZC3H13, FOXA1, ORC2, NGRN, CHD1L,
HINT1, SUV39H1, EXOSC2, ORC6, INTS11, FAAP20, SATB1, PKN2, RNF220, OLFM4, H2AC12, CGRRF1, TBK1, H2AZ1, NUDT22, AQR, MDN1, SPRTN, BCLAF1, TNPO3, INO80, UBASH3A, TIAM2, ZC3HC1, ZBTB11,
POLR1C, MTF1, COPRS, SRSF9, MCM5, ANKRD37, DCTPP1, ZBTB25, ZGPAT, PPP2R3B, RTF1, CEBPA, NHEJ1, DUSP16, PER2, GPKOW, ALX1, C6H19orf84, BAHD1, MRI1, GTF2A1, AHR, ADARB2, SMC3, PSMB4,
MAU2, IPO9, ZNF24, FOXC2, CBX7, MED4, RBM17, RBM18, A0A8D1Z6X3, HTT, CSTF1, SIAH2, GATA3, LOXL2, NRIP1, POLA1, LDB2, TNRC18, CC2D1B, GLI2, ZNF300, KLHDC2, CUL3, ZNF471, KMT5C,
NANOG, SNAPC3, ZSCAN30, UBE2O, DUSP3, PPID, PPP1R13B, NCOR2, TEAD2, DEPDC1, BMS1, LTV1, SMARCD1, POLE, CENPI, FOSL2, MAZ, HEY1, UIMC1, GCC2, ZCCHC9, SP6, COIL, PARP2, SAFB2,
STAG3, ZNF423, PCIF1, ELAC2, ZBED4, DMTF1, APOBEC2, AUTS2, COMMD9, LYRM1, PABIR1, HES1, UBR4, LARP7, DND1, NSD3, NEK11, SMCHD1, ID1, PRPF6, AHCTF1, HOXA3, HYPK, MED21, SIRT6,
TLE3, ZRANB3, MDC1, FAM47E, METTL1, EDC4, SETDB1, GTF2E1, ZZZ3, SCAF11, E2F5, TESK2, ZRANB1, NEIL1, PHACTR3, JARID2, ISX, RTRAF, CHEK1, CFAP20, RCOR1, ZNF281, PSMG1, NKRF, INTS6,
YOD1, SLU7, BCL3, IMP4, RNF40, NUP37, THOC3, CENPH, PSMB1, NR2E1, NFATC1, MYF6, MOB2, CENPC, METTL17, DMAP1, IFI35, CCDC97, NEU3, DNAJB1, WDR13, NUP62, TOX3, FOSB, EAPP,
RASSF2, PSMC1, CCDC51, SUPT16H, ZMYM3, CIPC, POU3F2, MED7, TCF20, HOXD9, AMMECR1, FERMT2, NEK6, ELL, CLSPN, SYCP2L, BRD8, SFMBT1, CHD3, CAMKK2, SDCBP2, RECQL, FYRD1, H2AC21, TIMM50,
DNTTIP2, GCH1, ID4, CIAO2B, EFNB2, UPF3B, PHF8, E4F1, CHD6, PSIP1, FBXO32, E2F4, WWTR1, SRPK2, BDP1, CTR9, QKI, EXO1, CUX1, NFATC3, ABTB2, PRMT2, ATF5, BACH2, DCAF1,
NR3C1, PIK3CB, LEF1, FBXL17, CHMP1A, BYSL, DZIP1, ARFGEF1, HOXC9, TRMT112, PTHLH, ZNF184, TXK, NUTF2, SRA1, MCM10, ALKBH1, DUSP10, CREB1, ZNF74, XRCC1, TLX3, RNF208, NCOA2, NFE2L2,
POLR2G, CDIP1, EHMT1, CAMTA2, ATAD2B, EGR1, PLAG1, TBX18, ARIH1, BRSK1, SOD1, FOXP3, CBX6, PYM1, DUSP11, ATR, HDAC2, SMARCE1, ATOH8, DUSP23, STK35, ONECUT3, RALY, TRIM27, MACROH2A2,
MINDY3, MKLN1, SMG1, ZNF593, BRD9, TDG, TAF6L, MED16, SMAD4, HOXC10, WDR4, SREBF1, SP4, HINFP, USP10, TOP3A, KLHL7, HELB, DYRK3, H2AC6, SLTM, SH3D19, SMU1, HR, NF2,
ERCC6L2, UPRT, ZNF470, ADIRF, WDR5B, ZNF143, SECISBP2, SENP7, NSD1, TCFL5, POLR2H, POU3F4, NANS, KLF9, MAD2L2, PRRX1, SLC34A2, WDR18, SENP3, GTF3C3, KDM4A, DAPK3, HSF2, THOC5, ZNF577,
SIAH1, FANCM, BCORL1, SMARCC1, PURB, KANSL2, RAN, ORAI2, FBXO45, TPRG1, ELF2, PAXX, BNC1, NOVA1, RCOR3, ZBTB42, NXT1, ZNF623, ING2, NOL6, SRF, MSRA, C4H1orf52, MYO5C, SOX8,
DROSHA, UNG, CRTC3, RECQL4, NRCAM, STK40, SMAD2, TMEM98, PARP1, AKNA, RAI1, NFATC2, MLLT10, POLR3A, RMND5A, ANKRD10, HSPB8, ATF3, ZNF687, LOC100738822, MBD2, INTS9, TNIP1, INKA2, ATG16L2,
CCND1, PRPF31, TRA2A, NONO, MIDEAS, UBE2M, NCBP1, INTS5, ZNF629, STUB1, MAPKAPK3, ZBED1, NCOA3, TMEM250, PSMA4, CLP1, CIB1, RNF7, TLK1, ACD, ZMYND8, DHX38, PHC2, CDC73, BATF3,
DDX59, EHF, GMNN, LOC102159861, ICE2, EFTUD2, ATF6B, UHRF1, PRKDC, FOXR2, SETDB2, DKC1, GPN1, BPTF, POLD2, PRMT7, ONECUT2, MYOG, PER1, CEBPE, PPP1CC, CENPB, ING3, DDX20, HEYL,
HNRNPUL2, POLE4, SIX2, CDCA4, FSTL3, YAP1, BTBD8, HAND1, PSME4, CGGBP1, PPM1D, DSCC1, KDM4B, NUMA1, HOXB3, JAZF1, INAVA, MSH2, CREB3L2, LOC106504268, SERTAD4, SCEL, RRAGC, VWCE, SMAD6,
BRWD1, DHX33, SUPT7L, APEX2, LSG1, PUM3, RB1, CLK3, ALOX5, LOC100738508, SGO2, TCEA1, RING1, GTF2H1, A0A8W4FAM4, CFP, TGIF1, CASZ1, ZNF239, USP4, ZNF622, HOXB5, SHLD2, PRDM8, HDAC4,
POP5, METTL14, MAD2L1BP, HIF1AN, HMG20B, TDRD3, AEN, POU2F3, THYN1, SRPK1, USP7, ECD, CETN1, HNRNPUL1, XAF1, ZNF322, HOXC8, SRSF7, KRR1, DOCK10, USF2, POLM, HIPK1, COPS6, RFC4,
ZNF789, PRDM15, INTS13, RERE, THRAP3, MAP1S, TCL1A, INTS3, EYA1, PMS2, SP1, RMI1, FAHD1, ILF2, RXRB, BAG1, RNF8, WDR27, PFKFB2, PHF20L1, CAMK4, FNBP4, WDR43, TIAL1, RBM11,
SFMBT2, SNF8, APTX, POU3F1, EP300, HIVEP2, CDC40, PIP4K2B, ZBTB7B, HNRNPK, ZNF672, PPP1R8, MCIDAS, ZNF554, MBTD1, HPSE, HMGCS1, PLSCR1, CENPU, BBX, NUP42, PHF13, MAMLD1, TERF1, NOTCH4,
ZNF227, PPP1R10, CSE1L, LIMD1, BARD1, EXOSC8, PSMB7, PWWP2B, ZNF639, CDK11, RIMOC1, PRC1, SMC1B, ATXN1L, PSMA1, RNF169, ZNF148, ANKRD11, ZSCAN26, RPP25, TAF5, PRKRA, NUDT15, RFC3, AKAP8,
MED19, TTC5, ZNF112, XPO4, PIK3C2A, ATN1, EN1, UHRF2, HLF, HECTD1, ORC3, RBAK, SMAD5, ZNF317, PELI1, ZBTB48, GCAT, NAA40, NPAS4, MDFIC, RALBP1, SMARCD3, ZNF451, SLBP, ELL3,
TAB2, DUSP12, SNAPC2, BANP, VRK3, CAPG, ARHGEF5, THAP8, FEM1B, EXOSC3, MED27, CACTIN, ARID4A, TRIM65, LIN37, DOT1L, MAD1L1, RDH14, KIN, ZFHX3, SALL1, PGLS, POGZ, PSMB2, MAP3K2,
MDM2, TRERF1, UBQLN1, COPS5, CLOCK, GPER1, MAPK3, PRPF19, AGL, PELP1, PSMB8, FOXK2, TAF13, CHD7, IPO11, ARB2A, TICRR, CHP2, E2F7, VPS37C, YEATS4, PRKD2, PKP2, UCHL1, DFFB,
KMT5A, NFYB, POT1, ZNF219, ELAC1, ZBTB21, ETV7, EEF1E1, UBD, RGCC, ALDH1A3, MLLT1, SYAP1, SF3B3, HDAC11, ITPR3, TBL1XR1, HIRA, ATF7IP, DNTT, PHF21A, HOXA13, SOX9, PIP5K1A, TAF15,
LEO1, DUT, DDX21, NR2C1, POLR3E, BRD7, PPP1R14A, SUFU, UHMK1, SETD1B, CERT1, CREBBP, HOXD1, LIG4, BRAT1, STN1, GATA6, DDX49, OGT, POLR3F, OSGEP, NELFE, VCP, SLC4A1AP, KHDRBS3,
MED28, RANBP9, ASH2L, QSOX2, THAP4, RELB, MTF2, GEMIN5, NFRKB, SENP6, BATF, IFT38, RLIM, TFEC, TMEM201, LOC100624586, HDGFL3, TONSL, TGIF2, DENND2C, CCDC86, RBM5, AK6, EXOSC10, GET3,
NSMCE4A, RBM45, TIMMDC1, RPL23, NR1D2, UBA6, RAD51C, ASPSCR1, AFDN, CDK2AP1, GSDMD, PRMT6, PAX3, GTF2I, MYBL2, AGTPBP1, RRP1B, MZF1, H3-3A, NR1H2, FANCA, PWWP3A, ID3, UPF1, ZNF692,
NCAPD2, DDX23, MLH1, TNPO1, CDK2, DYRK1B, GIT2, ECPAS, CITED1, A1CF, ITPA, RBM14, ALAS1, BAG6, NKAP, NEIL2, PGAP6, MED15, ZNF432, DCLRE1B, ADK, REXO1, CCNH, ZFP91, CDK12,
USP28, SMARCA5, RPS19BP1, ERGIC1, TM7SF3, PLCB3, GRHL1, SF3B5, MPHOSPH8, POLR1G, AFF4, ARID5A, TPX2, KLF16, MRTFA, SREBF2, CDKL5, MMACHC, PDXK, ATAD2, SNAPC5, I3LTP2, NFKBIE, LOC100622590, METTL16,
PRDM14, MYOD1, ZHX2, CBFA2T3, SRCAP, RACGAP1, UBP1, PTPN6, TLE1, SOX4, FOXP4, GMEB2

Genes annotated directly: is active in, IBA (56):
DTX2 ZBTB2 A0A480SS62 RPS6KB2 GRAP SPIN1 ZBTB17 TRIM56 I3L5T6 ESRP2 ZNF510 ZBTB20 NPM2 SLA2 SPIN4 TRMT10C PERM1 PPP4R3C OAS2 LOC110261334 NOLC1 DTX3 HOXA4 PSME1 ZBTB26
OASL ZC3H6 ZBTB39 F1SHL4 MYO16 A0A8W4FMG0 PSME2 SPIN2B ZBTB45 A0A287A550 HEMGN ZBTB49 MAML3 A0A5G2RK01 ZNF41 ZFP82 TRMT10B RPS6KA2 SUGP1 ZBTB37 ZNF32 RBM12B A0A286ZSP8 YTHDC1 GRSF1
GCKR NPM3 DTX4 PLAGL1 PCBP2 ZBTB32

Genes annotated directly: is active in, IBA | located in, IEA (116):
EID1 ZC3H4 RAD23A MTA2 PRR14 HOXC4 DTX3L ARID1A IBTK SART3 MYCT1 NUFIP2 HNRNPD HNRNPH1 PCBP1 SPIDR TARDBP ZNF12 ALKBH3 GRAP2 PPP4R3B FAAP100 ZBTB6 CEP162 ZNF22
SREK1 MORC4 HIC2 OGFOD2 CENPW MNDA THAP11 HNRNPF FAM124B ZNF318 MINDY1 PIAS4 MAML1 DTX1 NCOA5 MIER3 BUB3 SNRNP48 PPM1G PML ANKLE1 TRIM45 MLLT11 HNRNPH2 NPM1
RPS6KA5 RBM48 ZBTB12 PIAS2 ANKRD12 ZMIZ2 MINDY2 FANCI RNASEH2B PROB1 PPP4R3A MGMT NICN1 CMIP ZMIZ1 MIER2 OAS1 MAML2 LRMDA RNPS1 PCBD1 MACROD1 CENPN TAF1D EMSY
TRMT10A MTA1 HOXD4 SH3RF2 MACROD2 TRIM68 ASH1L ESRP1 SETBP1 ZBTB34 LOC100520248 ZC3H8 RPS6KB1 CCDC106 WRN AKIP1 RBM12 SHQ1 MIER1 HEXIM1 RPS6KA4 OARD1 HOXB4 PIAS3 PIR
HEXIM2 ZBTB33 MTA3 HNRNPDL A0A5G2R220 PATZ1 PPHLN1 SUGP2 RPS6KA6 ZBTB14 TASOR2 PALB2 ARID1B LIN9 SMUG1 SPDYA

Genes annotated directly: located in, IEA; ISS (4):
LMNA, MYC, MYO6, WT1

Genes annotated directly: is active in, IEA | located in, IEA (7):
CDK7, FUS, MLXIPL, POLR2A, RAD54B, RNMT, TUT1

Genes annotated directly: located in, ISS; IEA (4):
ABCF1, MASTL, DHX16, TOP2A

GO term: nucleoplasm
That part of the nuclear content other than the chromosomes or the nucleolus.
Identifier: GO:0005654
Parent terms: is a cellular anatomical structure; part of nuclear lumen
Child terms with annotated genes: histone deacetylase complex (69); nuclear pre-replicative complex (2); transcription elongation factor complex (43); nuclear body (590); DNA replication preinitiation complex (10); histone methyltransferase complex (56); nuclear DNA-directed RNA polymerase complex (70)
